Organism: Dictyostelium discoideum
Source: Gene Ontology annotations
Aspect: cellular component
Further genes annotated only to more specific terms: 4033
Evidence codes: IEA electronic annotation

Genes annotated directly: located in, IEA (9):
abpA, abpE-1, abpE-2, cbpB, DDB_G0267942, DDB_G0272406, DDB_G0274695, DDB_G0275287, DDB_G0277115

GO term: organelle
Organized structure of distinctive morphology and function. Includes the nucleus, mitochondria, plastids, vacuoles, vesicles, ribosomes and the cytoskeleton, and prokaryotic structures such as anammoxosomes and pirellulosomes. Excludes the plasma membrane.
Identifier: GO:0043226
Parent terms: is a cellular anatomical structure
Child terms with annotated genes: organellar ribosome (41); membrane-bounded organelle (3739); membraneless organelle (1149); intracellular organelle (4035); extracellular organelle (2); organelle lumen (602); organelle membrane contact site (10)
